GO term: phosphoglycolate phosphatase activity
Species: Mus musculus
Database: Gene Ontology annotations
Description: Catalysis of the reaction: 2-phosphoglycolate + H2O = glycolate + phosphate.
Identifier: GO:0008967
Parent terms: is a phosphatase activity
Aspect: molecular function
Evidence codes: IDA direct assay; IEA electronic annotation; ISO sequence orthology

Genes annotated directly (2):
- Aptx (aprataxin): enables, IEA; ISO
- Pgp (phosphoglycolate phosphatase): enables, IDA PMID:27294321; IEA; ISO
